Auditory neuropathy spectrum disorder
Homo sapiens, DisGeNET, all sources

UMLS: C2732267
Class: Disease or Syndrome

Score 0.3 or more (1):
- DIAPH3 (diaphanous related formin 3)

Score 0.1 to 0.3 (1):
- OTOF (otoferlin)

Score below 0.1, mostly text-mined (26):
PJVK, GJB2, ATP1A3, OPA1, MPZ, MYO7A, AIFM1, SPTBN4, TIMM8A, LMX1A, F11, PCDH9, SLC26A4, DFNB27, BHLHE22, TBC1D24, TMPRSS3, PCDH15, SLC52A2, TMEM126A, GIPC3, TMTC2, STRC, PTCRA, DFNA49,
OPA8
